Organism: Mus musculus (genes given as human orthologs)
Source: Harmonizome dataset MPO Gene-Phenotype Associations
Set type: phenotype
Association: gene-phenotype associations from phenotyping studies of knockout mice
Measurement: association by various assays depending on phenotype

Genes (77):
- ADH5 (alcohol dehydrogenase 5 (class III), chi polypeptide)
- AMPD3 (adenosine monophosphate deaminase 3)
- ARCN1 (archain 1 coat protein complex I subunit delta)
- ARPC4 (actin related protein 2/3 complex subunit 4)
- BBS5 (Bardet-Biedl syndrome 5)
- BNIP3L (BCL2 interacting protein 3 like)
- C14orf119 (chromosome 14 open reading frame 119)
- CBX6 (chromobox 6)
- CDK5RAP2 (CDK5 regulatory subunit associated protein 2)
- CDK6 (cyclin dependent kinase 6)
- CELSR1 (cadherin EGF LAG seven-pass G-type receptor 1)
- CLEC10A (C-type lectin domain containing 10A)
- CLSTN1 (calsyntenin 1)
- CPSF3 (cleavage and polyadenylation specific factor 3)
- DKK3 (dickkopf Wnt signaling pathway inhibitor 3)
- EIF2AK1 (eukaryotic translation initiation factor 2 alpha kinase 1)
- ELK4 (ETS transcription factor ELK4)
- ELMO1 (engulfment and cell motility 1)
- ELMOD1 (ELMO domain containing 1)
- ESYT3 (extended synaptotagmin 3)
- EXOC6 (exocyst complex component 6)
- FAM117B (family with sequence similarity 117 member B)
- FAM53B (family with sequence similarity 53 member B)
- FANCA (FA complementation group A)
- FBXO7 (F-box protein 7)
- FOXO3 (forkhead box O3)
- FOXP3 (forkhead box P3)
- GNAS (GNAS complex locus)
- GPI (glucose-6-phosphate isomerase)
- GPRC5C (G protein-coupled receptor class C group 5 member C)
- HK1 (hexokinase 1)
- ITGB3 (integrin subunit beta 3)
- KCNJ9 (potassium inwardly rectifying channel subfamily J member 9)
- KCNN4 (potassium calcium-activated channel subfamily N member 4)
- KEL (Kell metallo-endopeptidase (Kell blood group))
- KIT (KIT proto-oncogene, receptor tyrosine kinase)
- KITLG (KIT ligand)
- KLF13 (KLF transcription factor 13)
- L3MBTL2 (L3MBTL histone methyl-lysine binding protein 2)
- LDHA (lactate dehydrogenase A)
- LMO2 (LIM domain only 2)
- MED18 (mediator complex subunit 18)
- METTL24 (methyltransferase like 24)
- MGAT2 (alpha-1,6-mannosyl-glycoprotein 2-beta-N-acetylglucosaminyltransferase)
- MGAT4B (alpha-1,3-mannosyl-glycoprotein 4-beta-N-acetylglucosaminyltransferase B)
- MTRF1 (mitochondrial translation release factor 1)
- MYO1C (myosin IC)
- MYSM1 (Myb like, SWIRM and MPN domains 1)
- NGFR (nerve growth factor receptor)
- NIPSNAP1 (nipsnap homolog 1)
- NPM1 (nucleophosmin 1)
- NPTN (neuroplastin)
- PDE6B (phosphodiesterase 6B)
- PDGFB (platelet derived growth factor subunit B)
- PKLR (pyruvate kinase L/R)
- PRKDC (protein kinase, DNA-activated, catalytic subunit)
- PRKG1 (protein kinase cGMP-dependent 1)
- RANBP10 (RAN binding protein 10)
- RETREG3 (reticulophagy regulator family member 3)
- RPS7 (ribosomal protein S7)
- SLC25A4 (solute carrier family 25 member 4)
- SLC38A10 (solute carrier family 38 member 10)
- SLC40A1 (solute carrier family 40 member 1)
- SLC4A1 (solute carrier family 4 member 1 (Diego blood group))
- SMAP1 (small ArfGAP 1)
- SNAI2 (snail family transcriptional repressor 2)
- SPTA1 (spectrin alpha, erythrocytic 1)
- TBC1D2B (TBC1 domain family member 2B)
- TCHP (trichoplein keratin filament binding)
- TMEM94 (transmembrane protein 94)
- TPI1 (triosephosphate isomerase 1)
- TRPC2 (transient receptor potential cation channel subfamily C member 2 (pseudogene))
- ULK1 (unc-51 like autophagy activating kinase 1)
- USHBP1 (USH1 protein network component harmonin binding protein 1)
- VNN1 (vanin 1)
- XK (X-linked Kx blood group antigen, Kell and VPS13A binding protein)
- ZNF175 (zinc finger protein 175)

Gene list: increased mean corpuscular volume
Larger than normal size of erythrocytes. (Human Phenotype Ontology, HP_0005518)
Link: http://www.informatics.jax.org/searches/Phat.cgi?id=MP:0002590
